Organism: Homo sapiens
Source: Human Phenotype Ontology gene annotations

Genes with this phenotype in their diseases (1):
- LMNA (lamin A/C): Atypical Werner syndrome (ORPHA:79474, very frequent)

Further genes annotated to more specific terms (12):
BSCL2, AGPAT2, MECP2, LEPR, LIPE, KCNJ6, ZMPSTE24, BANF1, ADCY3, AKT2, CIDEC, LEP

Phenotype: Abnormal circulating leptin concentration
An abnormal concentration of leptin in the blood.
Identifier: HP:0004361
Synonyms: Abnormality of circulating leptin level
Parent terms: is a Abnormal circulating hormone concentration
Child terms with annotated genes: Decreased serum leptin (11); Increased serum leptin (2)
